# histone H3K56 deacetylase activity, NAD-dependent

Organism: Gallus gallus
Source: Gene Ontology annotations
Aspect: molecular function
Evidence codes: IEA electronic annotation

Catalysis of the reaction: histone H3 N6-acetyl-L-lysine (position 56) + NAD+ + H2O = histone H3 L-lysine (position 56) + 2''-O-acetyl-ADP-D-ribose + nicotinamide. This reaction transfers an acetyl group attached to a lysine residue in H3K56 to NAD, producing nicotinamide.

Genes annotated directly (1):
- SIRT6 (sirtuin 6): enables, IEA

Identifier: GO:0140765
Synonyms: NAD-dependent histone deacetylase activity (H3-K56 specific); NAD-dependent histone H3-K56 deacetylase activity; NAD-dependent histone H3K56 deacetylase activity
Parent terms: is a histone deacetylase activity, NAD-dependent; is a histone H3K deacetylase activity
